Organism: Homo sapiens
Source: Enrichr library Rare Diseases GeneRIF Gene Lists
Set type: genes associated with a disease
Resource: https://www.ncbi.nlm.nih.gov/gene/about-generif

Genes (47):
CNR1, CSF3, CTF1, CXCL12, CYP2J2, DSP, ENG, F3, FAP, GJA5, GREM1, HFE, HSD11B2, ICAM1, IGF1, IL10, IL4, LGALS3, MAP3K7, MIR122, MIR18A, MIR208A, MIR29A, MMP8, MYH7,
NOD2, NOTCH2, NOX4, NPPB, NR3C2, POSTN, RAC1, S100A8, S100A9, SCN5A, SERPINE1, SFRP5, SPP1, TGFB1, TIMP1, TNF, TNFAIP3, TNNT2, TPM1, TRPM7, VCAM1, YBX1

Set: Endomyocardial fibrosis
